Pore complex
Homo sapiens, Enrichr library Jensen COMPARTMENTS

Set type: proteins located in a subcellular compartment
Resource: http://compartments.jensenlab.org/

Genes (16):
- BAK1 (BCL2 antagonist/killer 1)
- BAX (BCL2 associated X, apoptosis regulator)
- BCL2 (BCL2 apoptosis regulator)
- C5 (complement C5)
- C6 (complement C6)
- C7 (complement C7)
- C8A (complement C8 alpha chain)
- C8B (complement C8 beta chain)
- C8G (complement C8 gamma chain)
- C9 (complement C9)
- CD34 (CD34 molecule)
- TOMM40 (translocase of outer mitochondrial membrane 40)
- TOMM40L (translocase of outer mitochondrial membrane 40 like)
- VDAC1 (voltage dependent anion channel 1)
- VDAC2 (voltage dependent anion channel 2)
- VDAC3 (voltage dependent anion channel 3)
